Organism: Homo sapiens
Source: Harmonizome dataset ENCODE Transcription Factor Binding Site Profiles (part 1 of 3)
Set type: transcription factor binding site profile
Association: gene-transcription factor binding site profile associations by binding of transcription factor near transcription start site of gene in cell line
Measurement: transcription factor DNA-binding by ChIP-seq

Genes (8687):
AAAS, AACS, AAGAB, AAK1, AAMDC, AAMP, AANAT, AAR2, AARS1, AARS2, AARSD1, AASDH, AATF, ABCA15P, ABCA17P, ABCA3, ABCA7, ABCB10, ABCB6, ABCB8, ABCB9, ABCC10, ABCC4, ABCC5, ABCD1,
ABCD3, ABCE1, ABCF2, ABCF3, ABHD11, ABHD14A, ABHD14A-ACY1, ABHD14B, ABHD15, ABHD17A, ABHD18, ABHD3, ABHD5, ABHD8, ABI1, ABI2, ABITRAM, ABL1, ABL2, ABLIM2, ABO, ABRAXAS2, ABT1, ABTB1, ACAA1,
ACACA, ACAD10, ACAD8, ACADM, ACADS, ACADVL, ACAP2, ACAP3, ACAT1, ACAT2, ACBD3, ACBD4, ACBD5, ACBD6, ACCS, ACD, ACER2, ACER3, ACIN1, ACLY, ACO2, ACOT7, ACOX1, ACOX3, ACP1,
ACP2, ACSF3, ACSL3, ACSS2, ACTB, ACTG1, ACTL6A, ACTL6B, ACTMAP, ACTN1, ACTN2, ACTN3, ACTN4, ACTR1A, ACTR1B, ACTR2, ACTR3, ACTR3B, ACTR3C, ACTR5, ACTR6, ACVR1, ACVR1B, ACVR2B, ACY1,
ACYP2, ADA, ADAM10, ADAM15, ADAM17, ADAM8, ADAM9, ADAMTS14, ADAMTS3, ADAMTS7, ADAMTSL4, ADAMTSL5, ADARB1, ADAT1, ADAT2, ADAT3, ADCK1, ADCK2, ADCK5, ADD1, ADGB, ADGRB3, ADGRE2, ADGRE5, ADGRF3,
ADGRL1, ADH5, ADIPOR1, ADIPOR2, ADISSP, ADK, ADNP, ADO, ADPGK, ADPRM, ADPRS, ADRA2B, ADRM1, ADSL, ADSS2, AEN, AFAP1, AFDN, AFDN-DT, AFF4, AFG1L, AFG2A, AFG3L1P, AFG3L2, AFMID,
AFTPH, AGAP1, AGAP3, AGBL3, AGBL5, AGFG1, AGFG2, AGGF1, AGK, AGO1, AGO2, AGO3, AGO4, AGPAT2, AGPAT3, AGPAT5, AGPS, AGRN, AGTRAP, AHCTF1, AHCYL1, AHCYL2, AHDC1, AHI1, AHI1-DT,
AHNAK, AHSA1, AHSA2P, AIDA, AIF1L, AIFM2, AIFM3, AIG1, AIMP1, AIMP2, AIRIM, AJUBA, AK1, AK3, AK4, AK8, AK9, AKAP1, AKAP17A, AKAP8, AKAP8L, AKAP9, AKIP1, AKIRIN1, AKR1A1,
AKR1E2, AKR7A2, AKT1, AKT1S1, AKT2, ALAD, ALDH16A1, ALDH18A1, ALDH1A2, ALDH1B1, ALDH4A1, ALDH5A1, ALDH6A1, ALDH9A1, ALDOA, ALDOC, ALG1, ALG12, ALG13, ALG14, ALG2, ALG3, ALG5, ALG6, ALG8,
ALG9, ALKBH1, ALKBH2, ALKBH4, ALKBH5, ALKBH8, ALMS1, ALOXE3, ALYREF, AMACR, AMD1, AMDHD2, AMFR, AMIGO1, AMMECR1L, AMOTL1, AMPD2, AMZ2, AMZ2P1, ANAPC1, ANAPC10, ANAPC11, ANAPC13, ANAPC16, ANAPC2,
ANAPC4, ANAPC5, ANAPC7, ANG, ANGEL1, ANGEL2, ANK1, ANKH, ANKHD1, ANKHD1-EIF4EBP3, ANKIB1, ANKLE1, ANKLE2, ANKMY2, ANKRA2, ANKRD10, ANKRD11, ANKRD12, ANKRD13A, ANKRD13B, ANKRD13C, ANKRD13C-DT, ANKRD13D, ANKRD16, ANKRD17,
ANKRD18DP, ANKRD20A11P, ANKRD20A4P, ANKRD24, ANKRD27, ANKRD28, ANKRD30BL, ANKRD31, ANKRD34C, ANKRD36, ANKRD37, ANKRD39, ANKRD40, ANKRD42, ANKRD46, ANKRD50, ANKRD52, ANKRD54, ANKS1A, ANKS3, ANKS6, ANLN, ANO10, ANO6, ANO8,
ANP32A, ANP32B, ANPEP, ANTKMT, ANTXR2, ANXA11, ANXA2, ANXA2R, ANXA5, ANXA6, ANXA7, AOPEP, AP1AR, AP1B1, AP1G1, AP1G2, AP1M1, AP1S1, AP2A2, AP2B1, AP2M1, AP2S1, AP3B1, AP3B2, AP3D1,
AP3M1, AP3M2, AP3S1, AP3S2, AP4B1, AP4E1, AP4M1, AP4S1, AP5M1, AP5S1, AP5Z1, APAF1, APBA3, APBB3, APC, APEH, APEX1, APH1A, APH1B, API5, APIP, APLF, APLP1, APLP2, APOBEC3C,
APOL2, APOM, APOO, APPBP2, APPL1, APPL2, APRT, AQP3, AQR, ARAP1, ARCN1, AREL1, ARF1, ARF3, ARF4, ARF5, ARF6, ARFGAP1, ARFGAP2, ARFGAP3, ARFGEF2, ARFIP1, ARFIP2, ARFRP1, ARHGAP1,
ARHGAP11B, ARHGAP12, ARHGAP21, ARHGAP22, ARHGAP33, ARHGAP4, ARHGAP45, ARHGDIA, ARHGEF1, ARHGEF11, ARHGEF12, ARHGEF16, ARHGEF2, ARHGEF25, ARHGEF39, ARHGEF40, ARID1A, ARID1B, ARID2, ARID3A, ARID3B, ARID4A, ARID4B, ARID5A, ARIH1,
ARIH2, ARIH2OS, ARK2N, ARL1, ARL14EP, ARL15, ARL16, ARL2, ARL2-SNX15, ARL2BP, ARL3, ARL4A, ARL5A, ARL5B, ARL6IP1, ARL6IP4, ARL6IP5, ARL6IP6, ARL8A, ARL8B, ARMC10, ARMC2, ARMC5, ARMC6, ARMC7,
ARMH1, ARMH3, ARPC1A, ARPC1B, ARPC2, ARPC3, ARPC4, ARPC4-TTLL3, ARPC5, ARPC5L, ARPP19, ARRB1, ARRDC1, ARRDC1-AS1, ARRDC2, ARRDC3, ARRDC4, ART5, ARV1, ARVCF, ASAH1, ASAH2B, ASAP2, ASAP3, ASB1,
ASB13, ASB3, ASB6, ASB7, ASB8, ASCC1, ASCC2, ASCC3, ASF1B, ASH1L, ASH2L, ASIC4, ASL, ASNS, ASPH, ASPHD1, ASPM, ASPNAT, ASPSCR1, ASXL1, ASXL2, ATAD2, ATAD2B, ATAD3A, ATAD3B,
ATAD5, ATE1, ATF1, ATF2, ATF4, ATF7IP2, ATG10, ATG101, ATG12, ATG14, ATG16L1, ATG16L2, ATG2A, ATG3, ATG4A, ATG4B, ATG4C, ATG4D, ATG5, ATG7, ATIC, ATL2, ATL3, ATM, ATMIN,
ATOSA, ATOX1, ATP11A, ATP11B, ATP13A1, ATP13A2, ATP1A1, ATP1B3, ATP23, ATP2A2, ATP2A3, ATP2B4, ATP5F1A, ATP5F1B, ATP5F1C, ATP5F1D, ATP5F1E, ATP5IF1, ATP5MC1, ATP5MC3, ATP5ME, ATP5MF, ATP5MF-PTCD1, ATP5MG, ATP5MJ,
ATP5MK, ATP5PB, ATP5PD, ATP5PF, ATP5PO, ATP6AP1, ATP6V0A1, ATP6V0A2, ATP6V0B, ATP6V0C, ATP6V0D1, ATP6V0E1, ATP6V0E2, ATP6V1B2, ATP6V1C1, ATP6V1D, ATP6V1E1, ATP6V1G1, ATP6V1G2, ATP6V1H, ATP8B3, ATPAF2, ATPSCKMT, ATR, ATRAID,
ATRIP, ATRN, ATXN1, ATXN1L, ATXN2, ATXN2L, ATXN7L1, ATXN7L2, ATXN7L3, ATXN7L3B, AUH, AUNIP, AUP1, AURKA, AURKAIP1, AURKB, AVEN, AVL9, AXDND1, AXIN1, AZI2, AZIN1, B2M, B3GALNT2, B3GALT4,
B3GALT6, B3GAT3, B3GLCT, B3GNT1, B3GNT2, B3GNT4, B4GALNT1, B4GALNT4, B4GALT2, B4GALT3, B4GALT5, B4GALT7, B9D1, B9D2, BABAM1, BABAM2, BACC1, BACH2, BAD, BAG1, BAG2, BAG4, BAG5, BAGE, BAGE2,
BAGE3, BAGE4, BAGE5, BAHD1, BAIAP2, BAIAP2L1, BAIAP3, BAK1, BAMBI, BANF1, BANP, BAP1, BARHL1, BATF2, BATF3, BAX, BAZ1A, BAZ1B, BAZ2A, BAZ2B, BBC3, BBIP1, BBLN, BBOF1, BBS1,
BBS10, BBS12, BBS4, BBS5, BBS9, BCAP29, BCAP31, BCAS2, BCAS3, BCAS4, BCAT2, BCDIN3D, BCKDHA, BCKDHB, BCKDK, BCL10, BCL2L1, BCL2L11, BCL2L12, BCL2L13, BCL2L2, BCL2L2-PABPN1, BCL6, BCL7A, BCL7B,
BCL7C, BCLAF1, BCR, BCRP2, BCS1L, BDNF-AS, BDP1, BECN1, BEND3, BEND6, BET1, BET1L, BEX4, BFAR, BHLHE40, BICD1, BICD2, BICDL1, BICRA, BID, BIN3, BIRC2, BIRC5, BIRC6, BIVM,
BKGD, BLCAP, BLM, BLMH, BLOC1S1, BLOC1S1-RDH5, BLOC1S2, BLOC1S3, BLOC1S4, BLOC1S5, BLOC1S5-TXNDC5, BLTP2, BLTP3A, BLTP3B, BLVRB, BLZF1, BMI1, BMP1, BMP2K, BMP8B, BMPR1A, BMS1, BMS1P4, BNIP1, BNIP2,
BNIP3, BOD1, BOD1L1, BOLA3, BOLA3-DT, BOP1, BORA, BORCS5, BORCS7, BORCS7-ASMT, BORCS8, BORCS8-MEF2B, BPHL, BPNT2, BPTF, BRAF, BRAP, BRAT1, BRCC3, BRD10, BRD3, BRD3OS, BRD7, BRD8, BRD9,
BRF2, BRICD5, BRIP1, BRIX1, BRK1, BRME1, BRMS1, BROX, BRPF1, BRPF3, BRWD1, BRWD1-AS1, BSDC1, BSG, BSN, BSN-DT, BTBD1, BTBD10, BTBD19, BTD, BTF3, BTF3L4, BTG1, BTG2, BTRC,
BUB1, BUB1B, BUB3, BUD13, BUD23, BUD31, BYSL, BZW1, BZW2, C10orf71, C10orf95, C11orf21, C11orf24, C11ORF48, C11orf58, C11orf68, C11orf71, C12orf57, C14orf119, C15orf40, C15orf61, C16orf46, C16orf86, C16orf95, C17orf100,
C17orf58, C17orf75, C18ORF21, C18orf32, C19orf12, C19orf25, C19orf33, C19orf44, C19orf47, C19orf48P, C19orf53, C19orf73, C19orf81, C1GALT1C1, C1orf122, C1orf159, C1orf174, C1orf198, C1orf216, C1orf35, C1orf50, C1orf52, C1orf53, C1QBP, C1RL,
C1RL-AS1, C20orf144, C20orf96, C21orf58, C21orf91, C22orf23, C22orf39, C22orf46P, C2CD2, C2CD2L, C2CD3, C2CD5, C2orf42, C2orf68, C2orf69, C2orf76, C3orf18, C4orf33, C4orf46, C5orf15, C5orf22, C5orf24, C6orf120, C6orf52, C6orf62,
C6orf89, C7orf25, C8G, C8orf33, C8orf44, C8orf44-SGK3, C8orf58, C8orf76, C8orf82, C9orf163, C9orf43, C9orf78, CA11, CA5BP1, CA8, CAAP1, CAB39, CABIN1, CABLES2, CACNA1B, CACNB1, CACNB3, CACNG3, CACTIN, CACTIN-AS1,
CACUL1, CACYBP, CAD, CADM4, CAGE1, CAHM, CALB1, CALCOCO1, CALCOCO2, CALM1, CALM2, CALM3, CALR, CALR3, CALU, CAMK2G, CAMK2N2, CAMKK2, CAMKMT, CAMKV, CAMLG, CAMSAP1, CAMTA1, CAMTA2, CAND1,
CAND2, CANT1, CANX, CAP1, CAPN1, CAPN10, CAPN15, CAPN5, CAPN7, CAPNS1, CAPRIN1, CAPRIN2, CAPS2, CAPZA1, CAPZA2, CAPZB, CARD10, CARD19, CARD9, CARF, CARHSP1, CARINH, CARNMT1, CARS1, CASC2,
CASD1, CASKIN2, CASP2, CASP3, CASP6, CASP9, CASS4, CASTOR1, CASTOR3P, CASZ1, CAT, CATSPER2P1, CATSPERD, CATSPERG, CATSPERZ, CAV1, CAV2, CAVIN1, CBARP, CBFA2T2, CBFA2T3, CBFB, CBL, CBLB, CBLL1,
CBLN3, CBS, CBX1, CBX2, CBX3, CBX3P2, CBX4, CBX5, CBX8, CBY1, CC2D1A, CC2D1B, CC2D2B, CCAR2, CCDC102B, CCDC106, CCDC107, CCDC112, CCDC116, CCDC117, CCDC12, CCDC121, CCDC124, CCDC126, CCDC127,
CCDC136, CCDC137, CCDC138, CCDC142, CCDC146, CCDC148, CCDC15, CCDC150, CCDC157, CCDC163, CCDC167, CCDC169, CCDC169-SOHLH2, CCDC174, CCDC18, CCDC180, CCDC186, CCDC191, CCDC22, CCDC24, CCDC25, CCDC28A, CCDC28B, CCDC32, CCDC34,
CCDC40, CCDC43, CCDC47, CCDC50, CCDC51, CCDC57, CCDC59, CCDC6, CCDC66, CCDC7, CCDC71L, CCDC77, CCDC78, CCDC8, CCDC82, CCDC83, CCDC85B, CCDC86, CCDC87, CCDC88A, CCDC88C, CCDC9, CCDC90B, CCDC92, CCDC93,
CCDC97, CCM2, CCNA2, CCNB1, CCNB2, CCNC, CCND3, CCNDBP1, CCNE1, CCNE2, CCNF, CCNG1, CCNG2, CCNH, CCNI, CCNJ, CCNL1, CCNL2, CCNT1, CCNT2, CCP110, CCPG1, CCRL2, CCS, CCSAP,
CCSER2, CCT2, CCT3, CCT4, CCT5, CCT6A, CCT6A2P, CCT6A3P, CCT6B, CCT7, CCT8, CCZ1B, CD151, CD164, CD2AP, CD2BP2, CD320, CD46, CD55, CD58, CD59, CD63, CD68, CD83, CD99L2,
CDADC1, CDAN1, CDC123, CDC14A, CDC14B, CDC23, CDC25A, CDC25B, CDC26, CDC27, CDC34, CDC37, CDC40, CDC42, CDC42BPA, CDC42BPG, CDC42EP1, CDC42EP2, CDC42EP4, CDC42SE1, CDC42SE2, CDC45, CDC50A, CDC5L, CDC6,
CDC73, CDCA2, CDCA3, CDCA4, CDCA5, CDCA7, CDCA8, CDH24, CDHR2, CDIN1, CDIPT, CDK1, CDK10, CDK11A, CDK11B, CDK12, CDK13, CDK16, CDK17, CDK19, CDK2, CDK2AP2, CDK4, CDK5, CDK5R1,
CDK5RAP1, CDK5RAP2, CDK5RAP3, CDK6, CDK7, CDK8, CDK9, CDKAL1, CDKL1, CDKL3, CDKN1B, CDKN1C, CDKN2AIP, CDKN2C, CDKN2D, CDKN3, CDNF, CDR2, CDR2L, CDS2, CDT1, CEBPA, CEBPB, CEBPG, CEBPZ,
CELF1, CELF6, CELSR2, CELSR3, CEMP1, CENPA, CENPB, CENPBD1P, CENPE, CENPH, CENPL, CENPN, CENPO, CENPP, CENPQ, CENPS, CENPS-CORT, CENPT, CENPU, CENPV, CENPW, CEP104, CEP120, CEP135, CEP152,
CEP162, CEP164, CEP170, CEP170B, CEP19, CEP192, CEP250, CEP290, CEP295, CEP350, CEP43, CEP44, CEP55, CEP57, CEP57L1, CEP63, CEP68, CEP70, CEP72, CEP76, CEP78, CEP83, CEP85L, CEP89, CEP95,
CEP97, CEPT1, CERCAM, CERS2, CERS5, CERS6, CERT1, CES2, CETN1, CETN2, CETN4P, CFAP119, CFAP184, CFAP20, CFAP206, CFAP210, CFAP221, CFAP263, CFAP276, CFAP298, CFAP299, CFAP410, CFAP418, CFAP57, CFAP58,
CFAP61, CFAP68, CFAP69, CFAP95, CFAP97, CFAP97D1, CFD, CFDP1, CFL1, CFLAR, CGB7, CHAC1, CHAF1A, CHAF1B, CHAMP1, CHCHD1, CHCHD10, CHCHD2, CHCHD3, CHCHD4, CHCHD5, CHCHD6, CHCHD7, CHD1, CHD1L,
CHD4, CHD6, CHD9, CHEK1, CHEK2, CHERP, CHFR, CHGB, CHIC2, CHKA, CHKB, CHKB-CPT1B, CHLSN, CHMP1A, CHMP1B, CHMP2A, CHMP3, CHMP4A, CHMP4B, CHMP4C, CHMP5, CHMP6, CHORDC1, CHP1, CHPF,
CHPF2, CHPT1, CHRAC1, CHRNB2, CHST11, CHST2, CHSY1, CHTF18, CHTF8, CHTOP, CHUK, CHURC1, CHURC1-FNTB, CIAO1, CIAO2A, CIAO2B, CIAO3, CIAPIN1, CIB1, CIB2, CIDECP1, CILK1, CINP, CIP2A, CIRBP,
CIRBP-AS1, CIRSR, CISD1, CISD3, CISH, CITED2, CIZ1, CKAP2L, CKAP5, CKB, CKS1B, CKS2, CLASP1, CLASP2, CLASRP, CLBA1, CLCC1, CLCF1, CLCN2, CLCN6, CLCN7, CLDN12, CLDND1, CLDND2, CLEC11A,
CLEC16A, CLHC1, CLIC3, CLIC4, CLINT1, CLIP1, CLK1, CLK2, CLK4, CLN3, CLN5, CLN6, CLN8, CLNS1A, CLOCK, CLP1, CLPB, CLPP, CLPTM1, CLPTM1L, CLPX, CLSPN, CLSTN1, CLTA, CLTB,
CLTC, CLTCL1, CLUH, CMAS, CMBL, CMC1, CMC2, CMC4, CMIP, CMPK1, CMPK2, CMSS1, CMTM3, CMTM6, CMTR1, CMTR2, CNBP, CNDP2, CNIH4, CNKSR3, CNN2, CNNM2, CNNM3, CNNM4, CNOT1,
CNOT10, CNOT11, CNOT12, CNOT2, CNOT3, CNOT4, CNOT6, CNOT6L, CNOT7, CNOT8, CNOT9, CNPPD1, CNPY2, CNPY3, CNPY4, CNST, CNTD1, CNTROB, COA1, COA3, COA4, COA5, COA6, COA7, COA8,
COASY, COCH, COG1, COG2, COG5, COG7, COG8, COIL, COL16A1, COL6A4P1, COLEC11, COLGALT1, COMMD1, COMMD10, COMMD4, COMMD5, COMMD6, COMMD7, COMMD9, COMT, COMTD1, COP1, COPA, COPB1, COPB2,
COPE, COPG1, COPG2, COPRS, COPS2, COPS3, COPS4, COPS6, COPS7A, COPS7B, COPS8, COPS9, COPZ1, COQ10A, COQ10B, COQ2, COQ4, COQ5, COQ6, COQ8A, COQ8B, COQ9, CORO1B, CORO1C, CORO2A,
CORO7, CORO7-PAM16, COTL1, COX10, COX11, COX14, COX15, COX16, COX18, COX19, COX20, COX4I1, COX5A, COX6A1, COX6B1, COX6C, COX7A2L, COX7C, COX8A, COXFA4, CPAP, CPEB1, CPEB2, CPEB3, CPEB4,
CPED1, CPLANE2, CPLX1, CPLX2, CPNE1, CPNE7, CPNE8, CPNE9, CPOX, CPPED1, CPSF1, CPSF2, CPSF3, CPSF4, CPSF6, CPSF7, CPT1A, CPT2, CPTP, CR1L, CRACR2B, CRADD, CRAT, CRBN, CRCP,
CREB1, CREB3, CREB3L2, CREB3L4, CREBRF, CREBZF, CRELD1, CRELD2, CREM, CRIPT, CRK, CRKL, CRLF3, CRLS1, CRNDE, CRTAP, CRTC2, CRTC3, CRY1, CRY2, CRYM, CRYZL1, CS, CSAD, CSAG1,
CSDE1, CSE1L, CSGALNACT2, CSK, CSKMT, CSNK1A1, CSNK1D, CSNK1G1, CSNK1G2, CSNK2A2, CSPG5, CSPP1, CSRNP1, CSRNP2, CSRP1, CST3, CSTB, CSTF1, CSTF3, CSTPP1, CT55, CTBP1, CTBP1-DT, CTBP2, CTBS,
CTC1, CTCF, CTCFL, CTDNEP1, CTDP1, CTDSP1, CTDSP2, CTDSPL2, CTF1, CTIF, CTNNAL1, CTNNB1, CTNNBIP1, CTNNBL1, CTNS, CTPS1, CTR9, CTSA, CTSB, CTSC, CTSD, CTSH, CTTN, CTU1, CTU2,
CTXN1, CUEDC2, CUL1, CUL2, CUL4A, CUL5, CUL7, CUL9, CUTA, CUTC, CUX1, CWC15, CWC22, CWC25, CXorf38, CXorf58, CXXC1, CXXC5, CYB561, CYB561A3, CYB561D1, CYB561D2, CYB5B, CYB5D1, CYB5D2,
CYB5R1, CYB5R3, CYB5R4, CYB5R5, CYBA, CYBC1, CYBRD1, CYC1, CYCS, CYFIP1, CYLD, CYP20A1, CYP4V2, CYP51A1, CYREN, CYRIB, CYSTM1, CYTH2, CYTH3, CZIB, D2HGDH, DAAM1, DAB2, DAD1, DALRD3,
DANCR, DAP, DAP3, DAPK2, DAPK3, DARS1, DARS2, DAZAP1, DAZAP2, DBF4, DBF4B, DBI, DBIL5P, DBN1, DBNDD1, DBNDD2, DBNL, DBP, DBR1, DBT, DCAF1, DCAF10, DCAF12, DCAF13, DCAF15,
DCAF16, DCAF17, DCAF4, DCAF5, DCAF6, DCAF7, DCAKD, DCBLD1, DCBLD2, DCK, DCLRE1B, DCLRE1C, DCP1A, DCP1B, DCP2, DCPH1, DCPS, DCTD, DCTN5, DCTN6, DCTPP1, DCUN1D1, DCUN1D2, DCUN1D3, DCUN1D4,
DCUN1D5, DCXR, DDA1, DDAH1, DDAH2, DDB1, DDHD1, DDHD2, DDI2, DDIAS, DDIT3, DDIT4, DDN, DDOST, DDX1, DDX10, DDX11L2, DDX18, DDX19A, DDX19B, DDX20, DDX21, DDX23, DDX24, DDX27,
DDX28, DDX31, DDX39A, DDX39B, DDX3X, DDX41, DDX42, DDX46, DDX47, DDX49, DDX5, DDX50, DDX51, DDX54, DDX55, DDX56, DDX59, DDX6, DEAF1, DECR2, DEDD, DEF6, DEF8, DEGS1, DEK,
DELE1, DENND10, DENND10P1, DENND1A, DENND1B, DENND2B, DENND3, DENND4A, DENND4B, DENND5B, DENR, DEPDC1, DEPDC1B, DEPDC4, DEPDC7, DERL1, DERL2, DERL3, DESI1, DESI2, DEXI, DFFA, DFFB, DGAT1, DGCR2,
DGCR5, DGCR6, DGCR6L, DGCR8, DGKD, DGKE, DGKH, DGKQ, DGUOK, DHCR24, DHCR7, DHDDS, DHFR, DHODH, DHPS, DHRS1, DHRS11, DHRS12, DHRS13, DHRS3, DHTKD1, DHX15, DHX29, DHX30, DHX33,
DHX34, DHX35, DHX36, DHX37, DHX38, DHX40, DHX57, DHX8, DHX9, DIABLO, DIAPH1, DIDO1, DIMT1, DIP2A, DIP2B, DIPK1A, DIPK2A, DIS3L, DIS3L2, DISP2, DIXDC1, DKC1, DKFZP434A062, DLD, DLEU2,
DLG1, DLG4, DLG5, DLK2, DLL3, DLX1, DLX2, DMAC2L, DMAP1, DMC1, DMTF1, DMWD, DMXL1, DMXL2, DNA2, DNAAF1, DNAAF10, DNAAF19, DNAAF2, DNAAF3, DNAAF4-CCPG1, DNAAF5, DNAAF8, DNAH14, DNAH3,
DNAH7, DNAI1, DNAI4, DNAI7, DNAJA1, DNAJA2, DNAJA3, DNAJB1, DNAJB11, DNAJB12, DNAJB14, DNAJB2, DNAJB5, DNAJB6, DNAJB9, DNAJC1, DNAJC10, DNAJC11, DNAJC14, DNAJC16, DNAJC17, DNAJC18, DNAJC19, DNAJC2, DNAJC21,
DNAJC25, DNAJC25-GNG10, DNAJC27, DNAJC27-AS1, DNAJC28, DNAJC3, DNAJC30, DNAJC4, DNAJC5, DNAJC7, DNAJC8, DNAJC9, DNAJC9-AS1, DNAL1, DNASE1L1, DNASE2, DNLZ, DNM1, DNM1L, DNM2, DNMBP, DNMT1, DNMT3A, DNMT3B, DNPEP,
DNPH1, DNTTIP1, DNTTIP2, DOCK11, DOCK4, DOCK7, DOHH, DOK1, DOK3, DOLK, DOLPP1, DONSON, DOP1A, DPAGT1, DPF1, DPF2, DPH1, DPH2, DPH3, DPH5, DPH6, DPH7, DPM1, DPM2, DPM3,
DPP3, DPP7, DPP8, DPP9, DPY19L1, DPY19L2P3, DPY19L3, DPY19L4, DPY30, DR1, DRAM1, DRAM2, DRAP1, DRC10, DRC3, DRC4, DRC5, DRC8, DRC9, DRG2, DROSHA, DSCC1, DSG2, DSTYK, DTD1,
DTL, DTNBP1, DTWD1, DTWD2, DTX2, DTX3L, DTYMK, DUS1L, DUS2, DUS3L, DUS4L, DUSP1, DUSP10, DUSP11, DUSP12, DUSP14, DUSP22, DUSP23, DUSP28, DUSP3, DUSP4, DUSP5, DUT, DVL1, DVL2,
DVL3, DXO, DYM, DYNC1H1, DYNC1I2, DYNC1LI1, DYNC1LI2, DYNC2I1, DYNC2I2, DYNC2LI1, DYNLL1, DYNLL2, DYNLRB1, DYNLT1, DYNLT2, DYNLT2B, DYNLT4, DYRK1A, DYRK1B, DYRK2, DYRK3, DYSF, DZANK1, DZIP3, E2F1,
E2F2, E2F3, E2F4, E2F5, E2F7, E4F1, EAF1, EAPP, EARS2, EBAG9, EBNA1BP2, EBPL, ECD, ECE1, ECE2, ECH1, ECHS1, ECI1, ECI2, ECPAS, ECSIT, EDARADD, EDC3, EDC4, EDEM1,
EDEM2, EDEM3, EDF1, EEA1, EED, EEF1A1, EEF1AKMT2, EEF1AKMT3, EEF1D, EEF1E1, EEF1E1-BLOC1S5, EEF1G, EEF2, EEF2K, EEF2KMT, EEFSEC, EEIG1, EEIG2, EFCAB11, EFCAB14, EFEMP2, EFHC1, EFHD2, EFL1, EFNA4,
EFR3A, EFTUD2, EGFL7, EGLN2, EGLN3, EGR1, EGR2, EHBP1L1, EHD1, EHD2, EHD4, EHMT1, EI24, EID1, EID2, EID2B, EIF1, EIF1AD, EIF1B, EIF2A, EIF2AK1, EIF2AK3, EIF2AK4, EIF2B1, EIF2B2,
EIF2B3, EIF2B4, EIF2B5, EIF2D, EIF2S1, EIF2S2, EIF2S3, EIF3A, EIF3B, EIF3D, EIF3E, EIF3G, EIF3I, EIF3J, EIF3K, EIF3L, EIF3M, EIF4A1, EIF4A2, EIF4B, EIF4E, EIF4E2, EIF4EBP1, EIF4EBP2, EIF4ENIF1,
EIF4G1, EIF4G2, EIF4G3, EIF4H, EIF5, EIF5A, EIF5A2, EIF5B, EIF6, EIPR1, ELAC1, ELAC2, ELAPOR1, ELAPOR2, ELAVL1, ELAVL3, ELF4, ELK1, ELK4, ELL, ELL2, ELMOD2, ELMOD3, ELOA, ELOB,
ELOC, ELOF1, ELOVL1, ELOVL5, ELOVL6, ELP1, ELP2, ELP3, ELP5, ELP6, EMC1, EMC3, EMC4, EMC7, EMC8, EMC9, EMD, EME1, EME2, EMG1, EMID1, EML3, EML4, EML6, EMP3,
EMX1, ENDOD1, ENDOG, ENDOV, ENGASE, ENKD1, ENO1, ENO1-AS1, ENOPH1, ENOSF1, ENOX2, ENTPD4, ENTPD5, ENTPD6, ENTPD7, ENTPD8, ENTR1, ENTREP3, ENY2, EOGT, EOLA2, EP400, EP400P1, EPAS1, EPB41,
EPB41L4A-AS1, EPB41L4B, EPB41L5, EPC1, EPC2, EPCIP-AS1, EPHA10, EPHB4, EPHB6, EPHX2, EPM2A, EPM2AIP1, EPN1, EPOP, EPOR, EPRS1, EPS15, EPS15L1, EPSTI1, ERAL1, ERBIN, ERC1, ERCC1, ERCC3, ERCC4,
ERCC5, ERCC6, ERCC6L2, ERCC6L2-AS1, EREG, ERF, ERG28, ERGIC1, ERGIC3, ERI1, ERI2, ERI3, ERICH1, ERLEC1, ERLIN2, ERMAP, ERMARD, ERMP1, ERN1, ERO1A, ERO1B, ERP29, ERP44, ERRFI1, ERVK13-1,
ESCO1, ESCO2, ESF1, ESPL1, ESPN, ESRRA, ESS2, ESYT1, ESYT2, ETF1, ETFA, ETFB, ETFDH, ETFRF1, ETNK1, ETS2, ETV2, ETV3, ETV5, ETV6, EVA1B, EWSR1, EXD1, EXD2, EXD3,
EXO1, EXOC1, EXOC2, EXOC3, EXOC3-AS1, EXOC4, EXOC5, EXOC7, EXOC8, EXOG, EXOSC10, EXOSC3, EXOSC4, EXOSC5, EXOSC6, EXOSC7, EXOSC8, EXOSC9, EXPH5, EXTL2, EXTL3, EYA3, EZH1, EZH2, EZR,
F11R, F2R, F2RL3, FAAP100, FAAP24, FABP3, FABP5P3, FADD, FADS1, FADS3, FAF1, FAF2, FAH, FAHD1, FAHD2A, FAM110A, FAM114A1, FAM114A2, FAM117A, FAM120A, FAM120AOS, FAM120B, FAM131C, FAM133B, FAM135A,
FAM13B, FAM149B1, FAM161A, FAM161B, FAM162A, FAM167B, FAM168A, FAM168B, FAM170B, FAM171A2, FAM174A, FAM174C, FAM177A1, FAM185A, FAM199X, FAM20B, FAM216A, FAM219A, FAM219B, FAM222A, FAM222B, FAM227B, FAM229B, FAM234A, FAM234B,
FAM241A, FAM241B, FAM24A, FAM3C, FAM47E, FAM50A, FAM50B, FAM53A, FAM53B, FAM53C, FAM76A, FAM76B, FAM78A, FAM78B, FAM86C1P, FAM86C2P, FAM86EP, FAM89A, FAM89B, FAM8A1, FAM91A1, FAN1, FANCA, FANCC, FANCD2,
FANCE, FANCF, FANCG, FANCI, FANCL, FANK1, FARS2, FARSA, FARSB, FASN, FASTK, FASTKD1, FASTKD3, FASTKD4, FASTKD5, FAT1, FAU, FBF1, FBH1, FBL, FBRSL1, FBXL12, FBXL13, FBXL15, FBXL17,
FBXL18, FBXL19, FBXL19-AS1, FBXL2, FBXL20, FBXL3, FBXL4, FBXL6, FBXL8, FBXL9P, FBXO11, FBXO15, FBXO17, FBXO2, FBXO21, FBXO22, FBXO24, FBXO25, FBXO3, FBXO30, FBXO31, FBXO32, FBXO33, FBXO34, FBXO36,
FBXO38, FBXO4, FBXO42, FBXO44, FBXO45, FBXO46, FBXO48, FBXO5, FBXO6, FBXO7, FBXO8, FBXW11, FBXW2, FBXW4, FBXW5, FBXW7, FBXW8, FBXW9, FCF1, FCHO2, FCHSD1, FCHSD2, FCRLB, FCSK, FDFT1,
FDPS, FDX1, FDX2, FDXACB1, FDXR, FEM1A, FEM1B, FEM1C, FEN1, FER, FERMT3, FERRY3, FEZ2, FGD6, FGF22, FGF5, FGFR1, FGFR1OP2, FGFR3, FGFR4, FH, FHIP1B, FHIP2A, FHIP2B, FHIT,
FHL3, FHOD1, FIBCD1, FIBP, FIG4, FIGNL1, FIMP1, FIRRM, FIS1, FITM2, FIZ1, FKBP14, FKBP15, FKBP1A, FKBP1A-SDCBP2, FKBP2, FKBP4, FKBP5, FKBP7, FKBP8, FKBPL, FKRP, FLII, FLJ13224, FLJ22184,
FLJ42351, FLJ44511, FLNC, FLOT2, FLT3LG, FLVCR1, FLVCR1-DT, FLYWCH1, FMC1, FMNL1, FMNL2, FN3K, FN3KRP, FNBP4, FNDC3A, FNDC3B, FNDC8, FNIP1, FNIP2, FNTA, FNTB, FOS, FOSB, FOSL1, FOSL2,
FOXA3, FOXD2, FOXD3, FOXH1, FOXJ1, FOXJ2, FOXJ3, FOXK1, FOXL2, FOXL2NB, FOXM1, FOXN2, FOXO3, FOXO4, FOXP4, FOXRED1, FPGS, FRG1, FRG1BP, FRMD8, FRS2, FRS3, FSAF1, FSCN1, FSD1,
FSIP1, FSTL4, FTH1, FTL, FTO, FTSJ1, FTSJ3, FUBP3, FUCA2, FUNDC2, FUS, FUT4, FXN, FXR2, FXYD5, FXYD7, FYCO1, FYRD1, FYTTD1, FZD1, FZD4, FZD5, FZD8, FZD9, FZR1,
G3BP1, G3BP2, G6PC3, G6PD, GAA, GAB1, GAB2, GABARAP, GABARAPL2, GABPA, GABPB1, GABPB1-IT1, GABPB2, GAD1, GADD45A, GADD45B, GADD45G, GADD45GIP1, GAK, GAL, GALC, GALE, GALK1, GALK2, GALNS,
GALNT10, GALNT11, GALNT12, GALNT2, GALNT4, GALNT7, GAMT, GAN, GANAB, GANC, GAPDH, GAPVD1, GAR1, GAREM1, GAREM2, GARRE1, GARS1, GART, GAS2L1, GAS5, GAS6, GATAD1, GATAD2A, GATAD2B, GATB,
GATC, GATD1, GATD3, GBA1LP, GBA2, GBGT1, GBX1, GCAT, GCC1, GCC2, GCDH, GCFC2, GCHFR, GCLC, GCLM, GCN1, GCSH, GDAP1, GDAP2, GDE1, GDF15, GDF9, GDI1, GDI2, GDPD5,
GDPGP1, GEMIN4, GEMIN5, GEMIN7, GEMIN8, GEMIN8P4, GEN1, GET1, GET3, GET4, GFER, GFI1B, GFM1, GFM2, GFOD2, GFOD3P, GFPT1, GFUS, GGA1, GGA2, GGA3, GGACT, GGCT, GGCX, GGH,
GGNBP2, GGPS1, GGT7, GHITM, GID4, GID8, GINM1, GINS2, GINS3, GIPC1, GIPC3, GIPR, GIT1, GIT2, GJC2, GJD3, GK5, GLB1, GLB1L, GLB1L2, GLCCI1, GLE1, GLG1, GLI4, GLMN,
GLMP, GLO1, GLOD4, GLRA1, GLRX2, GLRX3, GLRX5, GLS, GLT8D1, GLTP, GLTPD2, GLUD1, GLUD2, GLUL, GLYCTK, GLYR1, GMCL1, GMDS, GMEB1, GMEB2, GMFG, GMNN, GMPPA, GMPPB, GMPR2,
GMPS, GNA11, GNA13, GNAI3, GNAO1-AS1, GNAQ, GNAZ, GNB1, GNB1L, GNB2, GNB4, GNG3, GNG5, GNG7, GNL2, GNL3, GNL3L, GNPAT, GNPDA1, GNPDA2, GNPTAB, GNPTG, GNRHR2, GNS, GOLGA1,
GOLGA2, GOLGA3, GOLGA4, GOLGA5, GOLGA7, GOLGA7B, GOLGA8B, GOLIM4, GOLM2, GOLPH3, GOLT1B, GON4L, GON7, GOPC, GORASP1, GORASP2, GOSR1, GOSR2, GOT2, GP1BB, GP6, GPAA1, GPALPP1, GPAM, GPAT4,
GPATCH1, GPATCH11, GPATCH2L, GPATCH3, GPATCH4, GPBP1, GPBP1L1, GPCPD1, GPD1L, GPHRA, GPI, GPKOW, GPN1, GPN2, GPN3, GPR107, GPR137, GPR153, GPR157, GPR161, GPR3, GPR35, GPRASP3, GPRIN1, GPS1,
GPS2, GPSM1, GPSM2, GPT2, GPX4, GRB10, GRB2, GRHL1, GRHPR, GRIN1, GRINA, GRK2, GRK4, GRK6, GRM2, GRN, GRPEL1, GRPEL2, GRSF1, GRTP1, GRWD1, GSDMD, GSE1, GSK3A, GSK3B,
GSN, GSPT1, GSR, GSS, GSTA4, GSTCD, GSTK1, GSTM4, GSTO1, GSTP1, GSTZ1, GTF2A1, GTF2A2, GTF2B, GTF2E2, GTF2F1, GTF2F2, GTF2H1, GTF2H2C, GTF2H2C_2, GTF2H3, GTF2I, GTF3A, GTF3C1, GTF3C2,
GTF3C3, GTF3C4, GTF3C5, GTF3C6, GTPBP1, GTPBP10, GTPBP2, GTPBP3, GTPBP4, GTSE1, GTSE1-DT, GTSF1, GUCD1, GUF1, GUK1, GUSB, GUSBP11, GUSBP2, GUSBP4, GXYLT1, GYG1, GYPA, GYPC, GYS1, H1-10,
H1-10-AS1, H1-2, H1-3, H1-4, H1-5, H2AC11, H2AC12, H2AC13, H2AC14, H2AC15, H2AC16, H2AC17, H2AC20, H2AC21, H2AC25, H2AC4, H2AC6, H2AC7, H2AC8, H2AX, H2AZ1, H2AZ2, H2BC11, H2BC12, H2BC13,
H2BC15, H2BC17, H2BC21, H2BC26, H2BC4, H2BC5, H2BC7, H2BC8, H2BC9, H3-3A, H3-3B, H3C1, H3C10, H3C12, H3C2, H3C4, H3C7, H3P6, H4C1, H4C11, H4C12, H4C2, H4C3, H4C4, H4C5,
H4C8, H4C9, H6PD, HABP4, HACD3, HACE1, HACL1, HADH, HADHA, HADHB, HAGH, HAGHL, HAPSTR1, HARS1, HARS2, HASPIN, HAT1, HAUS1, HAUS2, HAUS3, HAUS4, HAUS5, HAUS7, HAUS8, HBA1,
HBEGF, HBP1, HBQ1, HCFC1, HCFC1R1, HCFC2, HCG11, HCG18, HCG25, HCN2, HCN3, HCRT, HCST, HDAC1, HDAC10, HDAC11, HDAC2, HDAC3, HDAC6, HDAC7, HDAC9, HDDC2, HDDC3, HDGF, HDGFL2,
HDGFL3, HDHD2, HDHD3, HDHD5-AS1, HDIP1, HDLBP, HEATR1, HEATR3, HEATR5A, HEATR5B, HEATR6, HEBP2, HECA, HECTD1, HECTD3, HECTD4, HELQ, HELZ, HEMK1, HEMK2, HERC1, HERC3, HERC4, HERPUD1, HERPUD2,
HES1, HES3, HES4, HES6, HES7, HEXA, HEXA-AS1, HEXD, HEXIM1, HEXIM2, HEYL, HFE, HFM1, HGS, HGSNAT, HIBADH, HIBCH, HIC2, HIF1A, HIGD1A, HIGD2A, HIGD2B, HIKESHI, HILPDA, HINT3,
HIP1, HIP1R, HIPK1, HIPK2, HIPK3, HIRA, HIRIP3, HIVEP1, HJURP, HLCS, HLTF, HM13, HMBOX1, HMBS, HMCES, HMG20A, HMG20B, HMGA1, HMGB1, HMGB2, HMGCL, HMGCR, HMGCS1, HMGN1, HMGN2

Gene list: ETS1_K562_hg19_2
